Set: APC
Species: Homo sapiens
Database: Harmonizome dataset Hub Proteins Protein-Protein Interactions
Description: adenomatous polyposis coli. This gene encodes a tumor suppressor protein that acts as an antagonist of the Wnt signaling pathway. It is also involved in other processes including cell migration and adhesion, transcriptional activation, and apoptosis. Defects in this gene cause familial adenomatous polyposis (FAP), an autosomal dominant pre-malignant disease that usually progresses to malignancy. Disease-associated mutations tend to be clustered in a small region designated the mutation cluster region (MCR) and result in a truncated protein product. [provided by RefSeq, Jul 2008] (NCBI Entrez Gene Database, 324)
Link: http://www.ncbi.nlm.nih.gov/gene/324
Set type: hub protein
Association: protein-hub protein associations from aggregated protein-protein interaction data
Measurement: association by data aggregation

Genes (147):
ZNF106 DDB1 KRT5 MAPRE3 C4A TAF1 CSNK1G1 PPP1R13B PTK2 COG4 FBXO30 GSK3B BTRC DLGAP1 CAPZA2 CDK2 BUB1B AXIN2 SPTBN1 SCRIB KRT9 CTNNA1 NUP42 ERBIN TBL1Y
DVL1 ATOSA XPO1 EXPH5 IQGAP1 MAD2L1 MCM3AP MACF1 BUB1 CSNK2B KRT15 PRKG1 NAV1 LAMA3 TPR KRT13 DST KIF5B SMC3 SETDB1 SPTBN2 IGHA1 NCKAP5 NOSTRIN FLNA
NUP214 TBL1X TUBA1A CREBBP RANBP9 PPP2R5A CKAP5 HGS SFN NAV2 MBD5 MAPRE1 SNRNP200 TBL1XR1 DVL2 CSNK1E PSMD1 RP1 ARHGEF4 SEC31A PTPN13 CTBP1 NEB TFAP2A ADGRL1
ANKRD17 NCKAP5L ANXA7 ACTN1 KRT17 KRT14 ING5 POM121C CGNL1 PPP2CA MUC1 HNRNPM PNISR RPS27 NUP58 RBM4B MCM5 SPECC1L TUBA4A NUP153 KIFAP3 THBS1 CYTH2 UBC RAC1
KRT23 GIGYF2 CSNK1A1 MYH10 SEC23A AP2B1 RANBP2 AGFG1 TRIM28 PRKCB HSPA5 AXIN1 SYNE1 DVL3 MT-ND4 CSNK1A1L POM121 CTNNBIP1 DLG4 CSNK1G3 MAPRE2 LAMA4 PRKACA FHOD1 CSNK1G2
APC COG5 MYH11 NUP54 CSNK2A1 KIAA1328 CTNNB1 NUP98 EPAS1 CDC20 GOLGA2 TRIM21 SIAH1 DLG3 MYO6 KRT19 JUP CSNK1D NAV3 YWHAZ BUB3 KRT1
